Regulon: HB34 binding targets (part 1 of 3)
Species: Arabidopsis thaliana
Database: Plant Cistrome DAP-seq (O'Malley et al. 2016)
Family: ZFHD
Product: homeobox protein 34
GEO sample: GSM1925744
Assay: DAP-seq on PCR-amplified, unmethylated leaf genomic DNA
Peaks: 23553
Target rule: peak summit from 1,000 bp upstream to 200 bp downstream of the gene start

Genes with a peak near their start (8448):
2-Cys Prx B, 3BETAHSD/D1, 3BETAHSD/D2, 4CL1, 4CL5, 5PTASE11, 5PTase12, A/N-InvB, A/N-InvD, A/N-InvF, AAE12, AAE13, AAE16, AAE3, AAE7, AAH, AAP2, AAP3, AAP8, AAPT2, AAR3, AAT, ABA4, ABAP1, ABC4,
ABCA1, ABCA5, ABCA7, ABCB1, ABCB11, ABCB12, ABCB19, ABCB22, ABCB23, ABCB27, ABCB29, ABCB3, ABCB4, ABCB6, ABCB7, ABCC1, ABCC12, ABCC14, ABCC7, ABCF1, ABCF2, ABCF4, ABCG10, ABCG12, ABCG17,
ABCG20, ABCG24, ABCG25, ABCG28, ABCG32, ABCG35, ABCG7, ABCG9, ABCI15, ABCI16, ABCI18, ABCI21, ABF1, ABI4, ABI5, ABIL1, ACA.l, ACA11, ACA7, ACA9, ACAT2, ACC2, ACD1, ACD2, ACD5,
ACHT5, ACI1, ACOS5, ACP3, ACR10, ACR3, ACR4, ACR5, ACS, ACS10, ACS7, ACT1, ACT12, ACT9, ADA2B, ADAP, ADF1, ADF9, ADH1, ADPG1, ADR1, ADS1, ADSS, ADT4, AFB2,
AFB3, AFB4, AFH14, AFO, AFP2, AFP3, AG, AGC1.5, AGD11, AGD6, AGD8, AGD9, AGF2, AGK2, AGL14, AGL16, AGL17, AGL19, AGL21, AGL26, AGL33, AGL38, AGL41, AGL42, AGL46,
AGL48, AGL49, AGL53, AGL57, AGL6, AGL61, AGL66, AGL71, AGL72, AGL80, AGL86, AGL91, AGL92, AGL95, AGL97, AGL99, AGO1, AGO4, AGO9, AGP1, AGP12, AGP13, AGP14, AGP16, AGP18,
AGP19, AGP2, AGP21, AGP22, AGP24, AGP25, AGP3, AGP31, AGP4, AGP41, AGP7, AGT, AGT2, AHL1, AHL19, AHL20, AHP4, AIB, AIG1, AIL5, AIR1, AIRP1, AIRP2, AK-HSDH II, AKR4C11,
AKR4C8, AL4, AL7, ALA1, ALATS, ALB1, ALB3, ALDH10A8, ALDH10A9, ALDH11A3, ALDH12A1, ALDH22A1, ALDH2B7, ALF5, ALG10, ALIS1, ALMT6, ALMT9, ALS3, ALY2, AMS, AMSH3, AMT1;3, AMT1;4, AMY1,
AMY3, AN3, ANAC026, ANAC087, ANL2, ANN6, ANNAT7, ANNAT8, ANX2, AO, AOC1, AP19, APC10, APC11, APD1, APE2, APEM9, APG7, APK2B, APL2, APL3, APR1, APR2, APR3, APRL4,
APRR2, APRR6, APS1, APS2, APS3, APS4, APT1, APX5, APY2, AR192, ARA-2, ARA1, ARA12, ARA6, ARA7, ARAB-1, ARABIDILLO-2, ARAC5, ARAD1, ARD3, AREB3, ARF1, ARF11, ARF13, ARF16,
ARF19, ARF22, ARF4, ARFA1D, ARFB1A, ARFC1, ARFD1A, ARI10, ARI11, ARI12, ARI14, ARI15, ARI5, ARL, ARL1, ARLA1C, ARO4, ARP2, ARP7, ARPC1A, ARPC1B, ARR3, ARR4, ARR6, ARR7,
ARR9, ARSK1, ARV2, AS1, AS2, ASA1, ASD2, ASE1, ASE3, ASF1B, ASG1, ASG8, ASHH1, ASHH3, ASIL2, ASN3, ASP1, ASP3, ASP4, ASP5, ASPGB1, AST56, AT-HSFA5, AT-HSFB2B, AT-IE,
At17.1, AT1G01270, AT1G01305, AT1G01310, AT1G01320, AT1G01500, AT1G01630, AT1G01990, AT1G02030, AT1G02070, AT1G02074, AT1G02210, AT1G02290, AT1G02300, AT1G02305, AT1G02320, AT1G02380, AT1G02540, AT1G02550, AT1G02630, AT1G02650, AT1G02660, AT1G02670, AT1G02700, AT1G02710,
AT1G02810, AT1G02813, AT1G02816, AT1G02960, AT1G02965, AT1G03010, AT1G03020, AT1G03022, AT1G03070, AT1G03100, AT1G03103, AT1G03220, AT1G03230, AT1G03260, AT1G03270, AT1G03280, AT1G03610, AT1G03730, AT1G03743, AT1G03810, AT1G03890, AT1G03960, AT1G03982, AT1G04000, AT1G04090,
AT1G04171, AT1G04200, AT1G04280, AT1G04295, AT1G04320, AT1G04330, AT1G04360, AT1G04430, AT1G04490, AT1G04555, AT1G04570, AT1G04625, AT1G04780, AT1G04790, AT1G05090, AT1G05270, AT1G05290, AT1G05291, AT1G05340, AT1G05520, AT1G05540, AT1G05562, AT1G05640, AT1G05780, AT1G05790,
AT1G05840, AT1G05870, AT1G05925, AT1G05930, AT1G05970, AT1G05990, AT1G06050, AT1G06060, AT1G06090, AT1G06135, AT1G06148, AT1G06240, AT1G06250, AT1G06270, AT1G06330, AT1G06440, AT1G06450, AT1G06640, AT1G06645, AT1G06760, AT1G06860, AT1G07050, AT1G07170, AT1G07210, AT1G07220,
AT1G07615, AT1G07700, AT1G07705, AT1G07750, AT1G07795, AT1G07840, AT1G07920, AT1G07930, AT1G08035, AT1G08170, AT1G08180, AT1G08210, AT1G08580, AT1G08800, AT1G08870, AT1G08910, AT1G08950, AT1G09060, AT1G09160, AT1G09195, AT1G09245, AT1G09440, AT1G09500, AT1G09510, AT1G09550,
AT1G09575, AT1G09580, AT1G09710, AT1G09794, AT1G09812, AT1G09820, AT1G09935, AT1G10000, AT1G10020, AT1G10040, AT1G10050, AT1G10120, AT1G10190, AT1G10280, AT1G10350, AT1G10440, AT1G10455, AT1G10650, AT1G10652, AT1G10657, AT1G10660, AT1G10740, AT1G10747, AT1G10750, AT1G10770,
AT1G10820, AT1G11060, AT1G11112, AT1G11120, AT1G11185, AT1G11200, AT1G11270, AT1G11360, AT1G11380, AT1G11550, AT1G11560, AT1G11620, AT1G11630, AT1G11640, AT1G11655, AT1G11660, AT1G11700, AT1G11740, AT1G11765, AT1G11780, AT1G11920, AT1G11925, AT1G11960, AT1G11970, AT1G11990,
AT1G12020, AT1G12030, AT1G12100, AT1G12150, AT1G12310, AT1G12320, AT1G12340, AT1G12390, AT1G12500, AT1G12530, AT1G12570, AT1G12590, AT1G12620, AT1G12630, AT1G12665, AT1G12672, AT1G12730, AT1G12830, AT1G12850, AT1G12855, AT1G13130, AT1G13195, AT1G13350, AT1G13390, AT1G13448,
AT1G13607, AT1G13609, AT1G13610, AT1G13630, AT1G13635, AT1G13670, AT1G13755, AT1G13780, AT1G13940, AT1G13990, AT1G14040, AT1G14048, AT1G14160, AT1G14170, AT1G14180, AT1G14190, AT1G14220, AT1G14225, AT1G14230, AT1G14240, AT1G14250, AT1G14260, AT1G14300, AT1G14310, AT1G14345,
AT1G14390, AT1G14430, AT1G14450, AT1G14460, AT1G14470, AT1G14590, AT1G14630, AT1G14640, AT1G14686, AT1G14710, AT1G14730, AT1G14755, AT1G14770, AT1G14780, AT1G14890, AT1G14930, AT1G14960, AT1G15002, AT1G15010, AT1G15060, AT1G15130, AT1G15385, AT1G15400, AT1G15490, AT1G15640,
AT1G15670, AT1G15772, AT1G15800, AT1G15810, AT1G15940, AT1G16500, AT1G16515, AT1G16520, AT1G16630, AT1G16640, AT1G16850, AT1G16858, AT1G16860, AT1G17080, AT1G17147, AT1G17285, AT1G17345, AT1G17400, AT1G17410, AT1G17620, AT1G17630, AT1G17665, AT1G17744, AT1G18090, AT1G18130,
AT1G18170, AT1G18270, AT1G18280, AT1G18290, AT1G18340, AT1G18382, AT1G18390, AT1G18470, AT1G18550, AT1G18560, AT1G18700, AT1G18780, AT1G18850, AT1G18871, AT1G18900, AT1G19000, AT1G19010, AT1G19025, AT1G19110, AT1G19160, AT1G19170, AT1G19190, AT1G19230, AT1G19320, AT1G19340,
AT1G19394, AT1G19396, AT1G19500, AT1G19530, AT1G19540, AT1G19710, AT1G19835, AT1G19968, AT1G20130, AT1G20132, AT1G20135, AT1G20240, AT1G20250, AT1G20300, AT1G20310, AT1G20405, AT1G20430, AT1G20550, AT1G20690, AT1G20735, AT1G20790, AT1G20870, AT1G20880, AT1G20920, AT1G20940,
AT1G20967, AT1G20970, AT1G21010, AT1G21060, AT1G21070, AT1G21080, AT1G21090, AT1G21140, AT1G21200, AT1G21350, AT1G21380, AT1G21395, AT1G21420, AT1G21440, AT1G21510, AT1G21520, AT1G21528, AT1G21530, AT1G21660, AT1G21722, AT1G21730, AT1G21770, AT1G21830, AT1G21864, AT1G21920,
AT1G21925, AT1G21928, AT1G21930, AT1G21940, AT1G21950, AT1G21990, AT1G22000, AT1G22040, AT1G22060, AT1G22065, AT1G22100, AT1G22110, AT1G22160, AT1G22170, AT1G22190, AT1G22230, AT1G22330, AT1G22403, AT1G22410, AT1G22420, AT1G22440, AT1G22460, AT1G22550, AT1G22600, AT1G22610,
AT1G22630, AT1G22651, AT1G22660, AT1G22680, AT1G22690, AT1G22700, AT1G22767, AT1G22980, AT1G23000, AT1G23037, AT1G23050, AT1G23149, AT1G23150, AT1G23200, AT1G23201, AT1G23205, AT1G23220, AT1G23240, AT1G23340, AT1G23390, AT1G23450, AT1G23500, AT1G23660, AT1G23710, AT1G23880,
AT1G23960, AT1G23980, AT1G24010, AT1G24030, AT1G24130, AT1G24140, AT1G24148, AT1G24210, AT1G24220, AT1G24300, AT1G24310, AT1G24388, AT1G24480, AT1G24530, AT1G24620, AT1G25230, AT1G25300, AT1G25460, AT1G25472, AT1G26240, AT1G26290, AT1G26320, AT1G26330, AT1G26380, AT1G26410,
AT1G26540, AT1G26620, AT1G26680, AT1G26690, AT1G26761, AT1G26771, AT1G26773, AT1G26796, AT1G26798, AT1G26799, AT1G26880, AT1G26890, AT1G26900, AT1G26930, AT1G26970, AT1G27000, AT1G27008, AT1G27020, AT1G27030, AT1G27040, AT1G27120, AT1G27170, AT1G27200, AT1G27210, AT1G27213,
AT1G27220, AT1G27385, AT1G27530, AT1G27565, AT1G27610, AT1G27620, AT1G27670, AT1G27700, AT1G27710, AT1G27850, AT1G28007, AT1G28020, AT1G28030, AT1G28100, AT1G28135, AT1G28150, AT1G28180, AT1G28190, AT1G28240, AT1G28260, AT1G28304, AT1G28375, AT1G28400, AT1G28590, AT1G28600,
AT1G28650, AT1G28680, AT1G28700, AT1G28720, AT1G28730, AT1G28815, AT1G28820, AT1G29100, AT1G29120, AT1G29160, AT1G29240, AT1G29290, AT1G29320, AT1G29470, AT1G29520, AT1G29530, AT1G29540, AT1G29600, AT1G29620, AT1G29640, AT1G29670, AT1G29710, AT1G29760, AT1G29770, AT1G29785,
AT1G29790, AT1G29880, AT1G30020, AT1G30050, AT1G30090, AT1G30130, AT1G30160, AT1G30190, AT1G30200, AT1G30240, AT1G30260, AT1G30280, AT1G30290, AT1G30300, AT1G30470, AT1G30660, AT1G30670, AT1G30680, AT1G30690, AT1G30720, AT1G30755, AT1G30780, AT1G30790, AT1G30795, AT1G30820,
AT1G30830, AT1G30845, AT1G30860, AT1G30870, AT1G30920, AT1G30930, AT1G30972, AT1G31050, AT1G31130, AT1G31220, AT1G31240, AT1G31370, AT1G31400, AT1G31440, AT1G31450, AT1G31530, AT1G31660, AT1G31710, AT1G31720, AT1G31780, AT1G31790, AT1G31835, AT1G31840, AT1G31875, AT1G31940,
AT1G32020, AT1G32030, AT1G32090, AT1G32172, AT1G32190, AT1G32250, AT1G32260, AT1G32337, AT1G32460, AT1G32470, AT1G32530, AT1G32570, AT1G32585, AT1G32600, AT1G32670, AT1G32700, AT1G32710, AT1G32720, AT1G32730, AT1G32740, AT1G32763, AT1G32810, AT1G32860, AT1G33020, AT1G33055,
AT1G33070, AT1G33090, AT1G33100, AT1G33102, AT1G33230, AT1G33250, AT1G33420, AT1G33440, AT1G33470, AT1G33780, AT1G33820, AT1G33840, AT1G33850, AT1G33870, AT1G33950, AT1G34010, AT1G34020, AT1G34050, AT1G34070, AT1G34110, AT1G34150, AT1G34160, AT1G34200, AT1G34220, AT1G34300,
AT1G34315, AT1G34360, AT1G34380, AT1G34440, AT1G34470, AT1G34510, AT1G34520, AT1G34570, AT1G34750, AT1G34844, AT1G35170, AT1G35183, AT1G35210, AT1G35250, AT1G35290, AT1G35320, AT1G35340, AT1G35420, AT1G35461, AT1G35490, AT1G35510, AT1G35516, AT1G35610, AT1G35630, AT1G35830,
AT1G36050, AT1G36060, AT1G36150, AT1G36310, AT1G36380, AT1G36390, AT1G37113, AT1G37162, AT1G42430, AT1G42440, AT1G42525, AT1G42710, AT1G43000, AT1G43005, AT1G43040, AT1G43330, AT1G43580, AT1G43610, AT1G43665, AT1G43667, AT1G43680, AT1G43720, AT1G43770, AT1G43900, AT1G44010,
AT1G44080, AT1G44085, AT1G44125, AT1G44180, AT1G44191, AT1G44542, AT1G44790, AT1G44835, AT1G44940, AT1G44960, AT1G45150, AT1G45207, AT1G45231, AT1G45243, AT1G45332, AT1G45403, AT1G45545, AT1G47278, AT1G47280, AT1G47317, AT1G47380, AT1G47389, AT1G47470, AT1G47497, AT1G47670,
AT1G47730, AT1G47740, AT1G47765, AT1G47900, AT1G47915, AT1G47920, AT1G47940, AT1G48100, AT1G48145, AT1G48150, AT1G48180, AT1G48190, AT1G48195, AT1G48230, AT1G48280, AT1G48490, AT1G48598, AT1G48670, AT1G49010, AT1G49110, AT1G49245, AT1G49290, AT1G49310, AT1G49360, AT1G49460,
AT1G49475, AT1G49700, AT1G49730, AT1G49740, AT1G49750, AT1G49850, AT1G49900, AT1G49960, AT1G50020, AT1G50050, AT1G50060, AT1G50070, AT1G50100, AT1G50140, AT1G50290, AT1G50380, AT1G50575, AT1G50580, AT1G50630, AT1G50650, AT1G50730, AT1G50770, AT1G50780, AT1G50790, AT1G50830,
AT1G50910, AT1G50954, AT1G50970, AT1G51030, AT1G51035, AT1G51090, AT1G51120, AT1G51130, AT1G51160, AT1G51230, AT1G51250, AT1G51340, AT1G51440, AT1G51530, AT1G51538, AT1G51720, AT1G51810, AT1G51910, AT1G51980, AT1G51990, AT1G52070, AT1G52155, AT1G52190, AT1G52200, AT1G52270,
AT1G52315, AT1G52320, AT1G52325, AT1G52330, AT1G52350, AT1G52360, AT1G52370, AT1G52420, AT1G52440, AT1G52460, AT1G52490, AT1G52550, AT1G52565, AT1G52670, AT1G52695, AT1G52750, AT1G52780, AT1G52810, AT1G52857, AT1G52910, AT1G52990, AT1G53025, AT1G53035, AT1G53040, AT1G53050,
AT1G53070, AT1G53100, AT1G53110, AT1G53163, AT1G53180, AT1G53190, AT1G53210, AT1G53265, AT1G53282, AT1G53345, AT1G53400, AT1G53420, AT1G53541, AT1G53560, AT1G53600, AT1G53610, AT1G53635, AT1G53640, AT1G53710, AT1G53760, AT1G53930, AT1G53980, AT1G54010, AT1G54020, AT1G54070,
AT1G54095, AT1G54320, AT1G54410, AT1G54420, AT1G54440, AT1G54460, AT1G54500, AT1G54520, AT1G54530, AT1G54575, AT1G54590, AT1G54610, AT1G54640, AT1G54650, AT1G54720, AT1G54770, AT1G54775, AT1G54880, AT1G54950, AT1G54980, AT1G55040, AT1G55045, AT1G55170, AT1G55205, AT1G55220,
AT1G55230, AT1G55260, AT1G55270, AT1G55380, AT1G55430, AT1G55460, AT1G55525, AT1G55550, AT1G55615, AT1G55660, AT1G55680, AT1G55690, AT1G55805, AT1G55830, AT1G55840, AT1G56030, AT1G56050, AT1G56060, AT1G56145, AT1G56220, AT1G56230, AT1G56270, AT1G56300, AT1G56380, AT1G56385,
AT1G56418, AT1G56460, AT1G56553, AT1G56610, AT1G56630, AT1G56670, AT1G56690, AT1G56720, AT1G57540, AT1G57550, AT1G57565, AT1G57580, AT1G57600, AT1G57613, AT1G57620, AT1G57660, AT1G57700, AT1G57710, AT1G57777, AT1G57780, AT1G57830, AT1G58060, AT1G58070, AT1G58220, AT1G58225,
AT1G58230, AT1G58245, AT1G58265, AT1G58310, AT1G58320, AT1G58390, AT1G58400, AT1G58602, AT1G59535, AT1G59550, AT1G59570, AT1G59630, AT1G59710, AT1G59725, AT1G59740, AT1G59800, AT1G59833, AT1G59835, AT1G59865, AT1G59880, AT1G59885, AT1G59920, AT1G60010, AT1G60080, AT1G60095,
AT1G60200, AT1G60230, AT1G60240, AT1G60400, AT1G60460, AT1G60525, AT1G60545, AT1G60580, AT1G60590, AT1G60690, AT1G60783, AT1G60890, AT1G60900, AT1G60913, AT1G61050, AT1G61060, AT1G61065, AT1G61100, AT1G61230, AT1G61260, AT1G61270, AT1G61280, AT1G61310, AT1G61320, AT1G61330,
AT1G61353, AT1G61500, AT1G61660, AT1G61667, AT1G61670, AT1G61688, AT1G61750, AT1G61760, AT1G61890, AT1G61900, AT1G61930, AT1G61960, AT1G62020, AT1G62030, AT1G62060, AT1G62070, AT1G62225, AT1G62305, AT1G62320, AT1G62330, AT1G62690, AT1G62730, AT1G62760, AT1G62780, AT1G62790,
AT1G62840, AT1G62863, AT1G62886, AT1G62950, AT1G62970, AT1G62975, AT1G62981, AT1G63010, AT1G63105, AT1G63110, AT1G63300, AT1G63430, AT1G63480, AT1G63520, AT1G63522, AT1G63530, AT1G63570, AT1G63580, AT1G63640, AT1G63740, AT1G63810, AT1G63840, AT1G63850, AT1G63960, AT1G64140,
AT1G64142, AT1G64190, AT1G64235, AT1G64290, AT1G64300, AT1G64355, AT1G64370, AT1G64380, AT1G64385, AT1G64405, AT1G64450, AT1G64470, AT1G64530, AT1G64583, AT1G64590, AT1G64618, AT1G64700, AT1G64760, AT1G64800, AT1G64830, AT1G64840, AT1G64880, AT1G64890, AT1G64910, AT1G65000,
AT1G65010, AT1G65370, AT1G65550, AT1G65710, AT1G65720, AT1G65810, AT1G65830, AT1G65870, AT1G65900, AT1G65907, AT1G65920, AT1G66045, AT1G66060, AT1G66080, AT1G66090, AT1G66220, AT1G66245, AT1G66250, AT1G66260, AT1G66310, AT1G66320, AT1G66360, AT1G66430, AT1G66450, AT1G66460,
AT1G66490, AT1G66540, AT1G66620, AT1G66690, AT1G66720, AT1G66810, AT1G66820, AT1G66880, AT1G66890, AT1G66900, AT1G67000, AT1G67060, AT1G67130, AT1G67148, AT1G67210, AT1G67238, AT1G67280, AT1G67325, AT1G67330, AT1G67350, AT1G67450, AT1G67510, AT1G67530, AT1G67570, AT1G67640,
AT1G67720, AT1G67780, AT1G67820, AT1G67870, AT1G67875, AT1G67880, AT1G67890, AT1G68030, AT1G68040, AT1G68070, AT1G68080, AT1G68140, AT1G68180, AT1G68200, AT1G68220, AT1G68250, AT1G68260, AT1G68330, AT1G68390, AT1G68400, AT1G68410, AT1G68420, AT1G68470, AT1G68490, AT1G68500,
AT1G68552, AT1G68620, AT1G68630, AT1G68670, AT1G68710, AT1G68730, AT1G68770, AT1G68780, AT1G68810, AT1G68820, AT1G68920, AT1G68960, AT1G69060, AT1G69080, AT1G69170, AT1G69190, AT1G69252, AT1G69420, AT1G69430, AT1G69485, AT1G69523, AT1G69550, AT1G69572, AT1G69710, AT1G69800,
AT1G69890, AT1G69900, AT1G70020, AT1G70030, AT1G70040, AT1G70080, AT1G70100, AT1G70150, AT1G70270, AT1G70280, AT1G70380, AT1G70518, AT1G70570, AT1G70581, AT1G70640, AT1G70740, AT1G70770, AT1G70780, AT1G70782, AT1G70790, AT1G70860, AT1G70900, AT1G71070, AT1G71110, AT1G71140,
AT1G71200, AT1G71320, AT1G71420, AT1G71430, AT1G71450, AT1G71690, AT1G71691, AT1G71810, AT1G71900, AT1G71950, AT1G71970, AT1G71980, AT1G72010, AT1G72200, AT1G72210, AT1G72230, AT1G72240, AT1G72350, AT1G72410, AT1G72420, AT1G72460, AT1G72510, AT1G72530, AT1G72540, AT1G72580,
AT1G72590, AT1G72700, AT1G72760, AT1G72790, AT1G72852, AT1G72855, AT1G72880, AT1G73110, AT1G73120, AT1G73130, AT1G73160, AT1G73200, AT1G73230, AT1G73320, AT1G73325, AT1G73380, AT1G73430, AT1G73470, AT1G73480, AT1G73510, AT1G73560, AT1G73570, AT1G73580, AT1G73600, AT1G73610,
AT1G73740, AT1G73760, AT1G73770, AT1G73780, AT1G73820, AT1G73860, AT1G73885, AT1G73950, AT1G73970, AT1G74088, AT1G74250, AT1G74290, AT1G74300, AT1G74320, AT1G74330, AT1G74350, AT1G74460, AT1G74470, AT1G74490, AT1G74510, AT1G74545, AT1G74770, AT1G74780, AT1G74820, AT1G74870,
AT1G74990, AT1G75000, AT1G75050, AT1G75060, AT1G75070, AT1G75090, AT1G75163, AT1G75166, AT1G75260, AT1G75280, AT1G75360, AT1G75400, AT1G75420, AT1G75550, AT1G75590, AT1G75600, AT1G75620, AT1G75640, AT1G75650, AT1G75710, AT1G75717, AT1G75760, AT1G75770, AT1G75800, AT1G75810,
AT1G75870, AT1G75880, AT1G75900, AT1G75970, AT1G76010, AT1G76065, AT1G76070, AT1G76110, AT1G76170, AT1G76190, AT1G76210, AT1G76250, AT1G76270, AT1G76350, AT1G76380, AT1G76460, AT1G76510, AT1G76600, AT1G76620, AT1G76630, AT1G76640, AT1G76660, AT1G76670, AT1G76720, AT1G76810,
AT1G76820, AT1G76830, AT1G76892, AT1G76910, AT1G76954, AT1G76980, AT1G77010, AT1G77090, AT1G77093, AT1G77100, AT1G77145, AT1G77150, AT1G77260, AT1G77270, AT1G77280, AT1G77310, AT1G77330, AT1G77350, AT1G77525, AT1G77530, AT1G77580, AT1G77640, AT1G77650, AT1G77655, AT1G77660,
AT1G77680, AT1G77682, AT1G77700, AT1G77746, AT1G77750, AT1G77770, AT1G77790, AT1G77800, AT1G77815, AT1G77880, AT1G77940, AT1G77992, AT1G78030, AT1G78040, AT1G78060, AT1G78140, AT1G78150, AT1G78230, AT1G78310, AT1G78410, AT1G78420, AT1G78450, AT1G78460, AT1G78476, AT1G78480,
AT1G78500, AT1G78520, AT1G78560, AT1G78720, AT1G78750, AT1G78810, AT1G78820, AT1G78840, AT1G78860, AT1G79030, AT1G79060, AT1G79075, AT1G79090, AT1G79100, AT1G79130, AT1G79160, AT1G79170, AT1G79240, AT1G79300, AT1G79390, AT1G79420, AT1G79520, AT1G79529, AT1G79630, AT1G79640,
AT1G79660, AT1G79910, AT1G79970, AT1G80120, AT1G80180, AT1G80220, AT1G80230, AT1G80245, AT1G80250, AT1G80320, AT1G80325, AT1G80400, AT1G80440, AT1G80450, AT1G80470, AT1G80510, AT1G80520, AT1G80850, AT1G80930, AT1G80940, AT1G80970, AT1G80980, AT2G01023, AT2G01240, AT2G01330,
AT2G01460, AT2G01480, AT2G01540, AT2G01560, AT2G01667, AT2G01800, AT2G01810, AT2G01818, AT2G01900, AT2G01970, AT2G02023, AT2G02103, AT2G02170, AT2G02570, AT2G02610, AT2G02640, AT2G02700, AT2G02720, AT2G02730, AT2G02780, AT2G02870, AT2G02880, AT2G02910, AT2G02960, AT2G03010,
AT2G03140, AT2G03200, AT2G03240, AT2G03250, AT2G03310, AT2G03320, AT2G03350, AT2G03370, AT2G03380, AT2G03390, AT2G03410, AT2G03500, AT2G03505, AT2G03560, AT2G03570, AT2G03667, AT2G03690, AT2G03700, AT2G03780, AT2G03810, AT2G03821, AT2G03822, AT2G04031, AT2G04037, AT2G04045,
AT2G04060, AT2G04063, AT2G04070, AT2G04100, AT2G04115, AT2G04230, AT2G04235, AT2G04280, AT2G04300, AT2G04305, AT2G04395, AT2G04400, AT2G04480, AT2G04495, AT2G04540, AT2G04620, AT2G04675, AT2G04680, AT2G04740, AT2G04750, AT2G04800, AT2G04810, AT2G04850, AT2G04860, AT2G04925,
AT2G05060, AT2G05160, AT2G05220, AT2G05260, AT2G05294, AT2G05310, AT2G05320, AT2G05330, AT2G05410, AT2G05518, AT2G05590, AT2G05632, AT2G05635, AT2G05812, AT2G05830, AT2G05910, AT2G05914, AT2G05970, AT2G06090, AT2G07180, AT2G09388, AT2G09795, AT2G10260, AT2G10440, AT2G10537,
AT2G10602, AT2G10921, AT2G10930, AT2G10931, AT2G10975, AT2G11010, AT2G11270, AT2G11271, AT2G11462, AT2G11773, AT2G12400, AT2G12875, AT2G12905, AT2G13126, AT2G13150, AT2G13363, AT2G13542, AT2G13623, AT2G13660, AT2G13665, AT2G13840, AT2G13900, AT2G14045, AT2G14060, AT2G14070,
AT2G14110, AT2G14270, AT2G14285, AT2G14290, AT2G14390, AT2G14440, AT2G14500, AT2G14510, AT2G14700, AT2G14710, AT2G14760, AT2G14810, AT2G14835, AT2G14846, AT2G14870, AT2G15020, AT2G15025, AT2G15260, AT2G15320, AT2G15340, AT2G15440, AT2G15555, AT2G15560, AT2G15580, AT2G15610,
AT2G15630, AT2G15770, AT2G15910, AT2G16005, AT2G16050, AT2G16200, AT2G16230, AT2G16240, AT2G16245, AT2G16250, AT2G16290, AT2G16360, AT2G16380, AT2G16385, AT2G16405, AT2G16460, AT2G16490, AT2G16505, AT2G16510, AT2G16530, AT2G16575, AT2G16620, AT2G16800, AT2G16880, AT2G16881,
AT2G16900, AT2G16955, AT2G16960, AT2G17000, AT2G17010, AT2G17050, AT2G17110, AT2G17150, AT2G17210, AT2G17295, AT2G17442, AT2G17500, AT2G17590, AT2G17600, AT2G17650, AT2G17705, AT2G17740, AT2G17830, AT2G17845, AT2G17850, AT2G17880, AT2G17990, AT2G18010, AT2G18070, AT2G18110,
AT2G18150, AT2G18196, AT2G18210, AT2G18220, AT2G18360, AT2G18370, AT2G18420, AT2G18490, AT2G18600, AT2G18630, AT2G18690, AT2G18720, AT2G18721, AT2G18750, AT2G18770, AT2G18830, AT2G18840, AT2G18850, AT2G18940, AT2G18980, AT2G19010, AT2G19050, AT2G19090, AT2G19120, AT2G19160,
AT2G19220, AT2G19240, AT2G19290, AT2G19320, AT2G19340, AT2G19400, AT2G19410, AT2G19420, AT2G19530, AT2G19572, AT2G19582, AT2G19700, AT2G19710, AT2G19970, AT2G19980, AT2G20050, AT2G20080, AT2G20110, AT2G20250, AT2G20280, AT2G20320, AT2G20380, AT2G20390, AT2G20400, AT2G20463,
AT2G20560, AT2G20605, AT2G20619, AT2G20870, AT2G21045, AT2G21110, AT2G21180, AT2G21187, AT2G21188, AT2G21300, AT2G21390, AT2G21440, AT2G21465, AT2G21520, AT2G21725, AT2G21760, AT2G21780, AT2G21840, AT2G21930, AT2G21990, AT2G22070, AT2G22122, AT2G22145, AT2G22155, AT2G22200,
AT2G22280, AT2G22340, AT2G22370, AT2G22420, AT2G22426, AT2G22440, AT2G22520, AT2G22530, AT2G22580, AT2G22790, AT2G22795, AT2G22802, AT2G22805, AT2G22807, AT2G22821, AT2G22880, AT2G22890, AT2G22905, AT2G22930, AT2G22940, AT2G23020, AT2G23118, AT2G23210, AT2G23230, AT2G23360,
AT2G23520, AT2G23672, AT2G23830, AT2G23834, AT2G23900, AT2G23910, AT2G24060, AT2G24130, AT2G24285, AT2G24290, AT2G24310, AT2G24400, AT2G24440, AT2G24470, AT2G24480, AT2G24545, AT2G24550, AT2G24580, AT2G24600, AT2G24617, AT2G24693, AT2G24696, AT2G24755, AT2G24810, AT2G24870,
AT2G24880, AT2G25150, AT2G25185, AT2G25190, AT2G25210, AT2G25310, AT2G25312, AT2G25320, AT2G25370, AT2G25450, AT2G25482, AT2G25560, AT2G25640, AT2G25690, AT2G25697, AT2G25770, AT2G25780, AT2G25790, AT2G25800, AT2G25890, AT2G25950, AT2G25970, AT2G26110, AT2G26120, AT2G26240,
AT2G26360, AT2G26390, AT2G26440, AT2G26520, AT2G26600, AT2G26690, AT2G26692, AT2G26720, AT2G26730, AT2G26850, AT2G26860, AT2G26920, AT2G26940, AT2G26970, AT2G27090, AT2G27180, AT2G27229, AT2G27240, AT2G27360, AT2G27520, AT2G27535, AT2G27590, AT2G27650, AT2G27670, AT2G27700,
AT2G27710, AT2G27800, AT2G27830, AT2G27950, AT2G28010, AT2G28040, AT2G28060, AT2G28080, AT2G28200, AT2G28220, AT2G28310, AT2G28315, AT2G28330, AT2G28370, AT2G28400, AT2G28401, AT2G28410, AT2G28450, AT2G28460, AT2G28480, AT2G28490, AT2G28540, AT2G28570, AT2G28625, AT2G28660,
AT2G28671, AT2G28680, AT2G28710, AT2G28780, AT2G28810, AT2G28920, AT2G29030, AT2G29040, AT2G29170, AT2G29180, AT2G29360, AT2G29452, AT2G29790, AT2G29810, AT2G29820, AT2G30050, AT2G30090, AT2G30100, AT2G30115, AT2G30120, AT2G30150, AT2G30220, AT2G30230, AT2G30270, AT2G30300,
AT2G30310, AT2G30380, AT2G30430, AT2G30460, AT2G30480, AT2G30505, AT2G30550, AT2G30560, AT2G30600, AT2G30615, AT2G30660, AT2G30700, AT2G30760, AT2G30766, AT2G30780, AT2G30810, AT2G30820, AT2G30960, AT2G30985, AT2G31040, AT2G31050, AT2G31100, AT2G31140, AT2G31215, AT2G31218,
AT2G31220, AT2G31271, AT2G31390, AT2G31420, AT2G31425, AT2G31440, AT2G31550, AT2G31560, AT2G31730, AT2G31940, AT2G31981, AT2G32030, AT2G32130, AT2G32150, AT2G32240, AT2G32275, AT2G32340, AT2G32360, AT2G32450, AT2G32550, AT2G32600, AT2G32730, AT2G32750, AT2G32760, AT2G32905,
AT2G33160, AT2G33175, AT2G33255, AT2G33280, AT2G33300, AT2G33390, AT2G33490, AT2G33510, AT2G33550, AT2G33710, AT2G33730, AT2G33850, AT2G34040, AT2G34150, AT2G34200, AT2G34315, AT2G34320, AT2G34355, AT2G34480, AT2G34590, AT2G34655, AT2G34670, AT2G34730, AT2G34810, AT2G34820,
AT2G34890, AT2G35070, AT2G35080, AT2G35090, AT2G35130, AT2G35170, AT2G35200, AT2G35208, AT2G35250, AT2G35260, AT2G35280, AT2G35290, AT2G35310, AT2G35430, AT2G35460, AT2G35580, AT2G35585, AT2G35615, AT2G35637, AT2G35658, AT2G35730, AT2G35744, AT2G35747, AT2G35750, AT2G35760,
AT2G35765, AT2G35850, AT2G35859, AT2G35880, AT2G35910, AT2G36026, AT2G36090, AT2G36110, AT2G36210, AT2G36220, AT2G36255, AT2G36260, AT2G36290, AT2G36295, AT2G36320, AT2G36325, AT2G36410, AT2G36440, AT2G36470, AT2G36500, AT2G36540, AT2G36560, AT2G36570, AT2G36571, AT2G36580,
AT2G36650, AT2G36670, AT2G36724, AT2G36780, AT2G36792, AT2G36860, AT2G37035, AT2G37050, AT2G37130, AT2G37190, AT2G37195, AT2G37200, AT2G37520, AT2G37530, AT2G37610, AT2G37650, AT2G37670, AT2G37800, AT2G37840, AT2G37880, AT2G37990, AT2G38090, AT2G38152, AT2G38180, AT2G38240,
AT2G38250, AT2G38365, AT2G38370, AT2G38410, AT2G38420, AT2G38465, AT2G38480, AT2G38510, AT2G38600, AT2G38680, AT2G38710, AT2G38780, AT2G38823, AT2G38830, AT2G38840, AT2G38905, AT2G39000, AT2G39130, AT2G39240, AT2G39300, AT2G39360, AT2G39520, AT2G39560, AT2G39580, AT2G39630,
AT2G39640, AT2G39725, AT2G39790, AT2G39960, AT2G39975, AT2G39980, AT2G40004, AT2G40008, AT2G40070, AT2G40110, AT2G40120, AT2G40240, AT2G40250, AT2G40260, AT2G40310, AT2G40390, AT2G40480, AT2G40520, AT2G40530, AT2G40560, AT2G40570, AT2G40580, AT2G40815, AT2G40910, AT2G40920,
AT2G40995, AT2G41120, AT2G41130, AT2G41160, AT2G41178, AT2G41231, AT2G41390, AT2G41445, AT2G41600, AT2G41610, AT2G41670, AT2G41705, AT2G41810, AT2G41830, AT2G41910, AT2G41920, AT2G42030, AT2G42040, AT2G42080, AT2G42100, AT2G42140, AT2G42150, AT2G42247, AT2G42365, AT2G42390,
AT2G42425, AT2G42460, AT2G42470, AT2G42650, AT2G42760, AT2G42885, AT2G42910, AT2G42990, AT2G43018, AT2G43140, AT2G43150, AT2G43160, AT2G43220, AT2G43240, AT2G43250, AT2G43261, AT2G43320, AT2G43340, AT2G43445, AT2G43550, AT2G43610, AT2G43660, AT2G43670, AT2G43800, AT2G43850,
AT2G43860, AT2G43880, AT2G44020, AT2G44030, AT2G44130, AT2G44140, AT2G44210, AT2G44220, AT2G44250, AT2G44340, AT2G44370, AT2G44390, AT2G44400, AT2G44430, AT2G44581, AT2G44600, AT2G44860, AT2G44870, AT2G44940, AT2G45040, AT2G45120, AT2G45290, AT2G45315, AT2G45434, AT2G45460,
AT2G45590, AT2G45600, AT2G45610, AT2G45695, AT2G45720, AT2G45730, AT2G45750, AT2G45820, AT2G45910, AT2G45920, AT2G46040, AT2G46050, AT2G46140, AT2G46250, AT2G46308, AT2G46360, AT2G46420, AT2G46493, AT2G46550, AT2G46620, AT2G46662, AT2G46690, AT2G46890, AT2G46930, AT2G46940,
AT2G47050, AT2G47120, AT2G47150, AT2G47280, AT2G47320, AT2G47330, AT2G47340, AT2G47350, AT2G47440, AT2G47500, AT2G47530, AT2G47540, AT2G47550, AT2G47560, AT2G47660, AT2G47670, AT2G47880, AT2G47960, AT3G01130, AT3G01142, AT3G01185, AT3G01190, AT3G01202, AT3G01230, AT3G01250,
AT3G01260, AT3G01300, AT3G01322, AT3G01324, AT3G01326, AT3G01345, AT3G01400, AT3G01472, AT3G01513, AT3G01690, AT3G01705, AT3G01740, AT3G01870, AT3G01880, AT3G01890, AT3G01930, AT3G01940, AT3G01950, AT3G02100, AT3G02125, AT3G02220, AT3G02250, AT3G02290, AT3G02510, AT3G02555,
AT3G02610, AT3G02740, AT3G02840, AT3G02880, AT3G02890, AT3G03240, AT3G03272, AT3G03280, AT3G03370, AT3G03405, AT3G03410, AT3G03420, AT3G03430, AT3G03500, AT3G03510, AT3G03550, AT3G03560, AT3G03570, AT3G03670, AT3G03680, AT3G03700, AT3G03770, AT3G03776, AT3G03828, AT3G03852,
AT3G03930, AT3G04050, AT3G04150, AT3G04160, AT3G04180, AT3G04190, AT3G04200, AT3G04210, AT3G04250, AT3G04440, AT3G04480, AT3G04485, AT3G04560, AT3G04732, AT3G04750, AT3G04840, AT3G04850, AT3G04854, AT3G04900, AT3G04903, AT3G04920, AT3G04930, AT3G04980, AT3G05000, AT3G05150,
AT3G05170, AT3G05193, AT3G05220, AT3G05260, AT3G05410, AT3G05460, AT3G05525, AT3G05610, AT3G05685, AT3G05727, AT3G05810, AT3G05830, AT3G05860, AT3G05905, AT3G05920, AT3G05935, AT3G05950, AT3G05980, AT3G05990, AT3G06130, AT3G06142, AT3G06145, AT3G06180, AT3G06200, AT3G06210,
AT3G06330, AT3G06460, AT3G06590, AT3G06600, AT3G06620, AT3G06660, AT3G06690, AT3G06710, AT3G06760, AT3G06770, AT3G06778, AT3G06780, AT3G06868, AT3G06990, AT3G07010, AT3G07070, AT3G07080, AT3G07150, AT3G07190, AT3G07195, AT3G07210, AT3G07270, AT3G07273, AT3G07380, AT3G07425
